Morphine Action Pathway
Homo sapiens, PathWhiz, Enrichment Map gene sets

Identifier: PW000412

Genes (46):
HYOU1 POMC SLC6A2 CACNA1A SCN1B CHRNB2 GRIN3A UGT1A1 ATP1B2 ATP1A2 FXYD2 ATP1A1 ERP29 HSPA5 ATP1A3 UGT1A8 UGT2B7 GRIN1 CACNB1 ADRA1A GRIN2A ATP1A4 KCND2 SLC6A4 HSP90B1
SLC6A3 DRD1 SCN10A SDF2L1 ATP1B4 CACNA2D2 ATP1B1 KCNIP2 UGT2B4 PPIB UGT1A3 CHRNA4 PDIA4 PCSK2 HTR1A PDIA2 PDIA6 DNAJB11 ATP1B3 OPRM1 UGT2B15
